Organism: Homo sapiens
Source: Probes & Drugs

Targets (7):
- ADORA3 (adenosine A3 receptor): biochemical pActivity 4.75
- AR (androgen receptor): biochemical pActivity 4.64
- NR1I2 (nuclear receptor subfamily 1 group I member 2): biochemical pActivity 5.45
- PDE4D (phosphodiesterase 4D): biochemical pActivity 4.92
- PGR (progesterone receptor): biochemical pActivity 5.46
- PTGS1 (prostaglandin-endoperoxide synthase 1): biochemical pActivity 5.62
- PTGS2 (prostaglandin-endoperoxide synthase 2): biochemical pActivity 5.04

Compound: ICOSAPENT ETHYL
